Curated Gene Ontology annotations of one organism
Evidence codes: ISS sequence or structural similarity

mitochondrial inner membrane (cellular component, GO:0005743)
- MT-CYB (Cytochrome b): located in, ISS

Organism: Trachops cirrhosus
